GO term: 'de novo' NAD+ biosynthetic process from L-tryptophan
Species: Macaca mulatta
Database: Gene Ontology annotations
Description: The chemical reactions and pathways resulting in the formation of nicotinamide adenine dinucleotide (NAD+), beginning with the catabolism of L-tryptophan into the precursor quinolinate. NAD+ is a coenzyme that interconverts with its reduced form, NADH, in many redox and catabolic reactions.
Identifier: GO:0034354
Synonyms: 'de novo' NAD biosynthetic process from L-tryptophan
Parent terms: is a aromatic amino acid metabolic process; is a NAD+ biosynthetic process; is a indole-containing compound metabolic process; is a proteinogenic amino acid metabolic process
Aspect: biological process
Evidence codes: IEA electronic annotation

Genes annotated directly (3):
- NADSYN1 (NAD synthetase 1): involved in, IEA
- QPRT (quinolinate phosphoribosyltransferase): involved in, IEA
- NMNAT2 (nicotinamide nucleotide adenylyltransferase 2): involved in, IEA
